CXCR5
Homo sapiens, miEAA, miRTarBase mature

microRNAs (15):
hsa-miR-1229-3p, hsa-miR-1304-3p, hsa-miR-3074-5p, hsa-miR-3124-3p, hsa-miR-4279, hsa-miR-548ae-3p, hsa-miR-548ah-3p, hsa-miR-548aj-3p, hsa-miR-548am-3p, hsa-miR-548aq-3p, hsa-miR-548j-3p, hsa-miR-548x-3p, hsa-miR-5582-3p, hsa-miR-627-3p, hsa-miR-7152-5p
